Factor: CREB1 (cAMP responsive element binding protein 1) (part 4 of 10)
Species: Homo sapiens
Database: GTRD 20.06
Method: at least one ChIP-seq meta-cluster of the factor in the promoter, -1000 to +100 bp from the transcription start site

Bound genes, continued:
ENSG00000230482, ENSG00000230500, ENSG00000230515, ENSG00000230521, ENSG00000230530, ENSG00000230555, ENSG00000230570, ENSG00000230604, ENSG00000230621, ENSG00000230641, ENSG00000230647, ENSG00000230658, ENSG00000230668, ENSG00000230695, ENSG00000230731, ENSG00000230821, ENSG00000230828, ENSG00000230832, ENSG00000230866, ENSG00000230899, ENSG00000230910, ENSG00000230952, ENSG00000230955, ENSG00000230964, ENSG00000230992,
ENSG00000231102, ENSG00000231113, ENSG00000231136, ENSG00000231150, ENSG00000231153, ENSG00000231154, ENSG00000231160, ENSG00000231162, ENSG00000231170, ENSG00000231187, ENSG00000231188, ENSG00000231196, ENSG00000231207, ENSG00000231236, ENSG00000231294, ENSG00000231304, ENSG00000231328, ENSG00000231331, ENSG00000231369, ENSG00000231392, ENSG00000231397, ENSG00000231417, ENSG00000231424, ENSG00000231441, ENSG00000231467,
ENSG00000231468, ENSG00000231503, ENSG00000231529, ENSG00000231534, ENSG00000231536, ENSG00000231544, ENSG00000231547, ENSG00000231566, ENSG00000231584, ENSG00000231585, ENSG00000231622, ENSG00000231643, ENSG00000231702, ENSG00000231703, ENSG00000231711, ENSG00000231715, ENSG00000231739, ENSG00000231741, ENSG00000231743, ENSG00000231747, ENSG00000231758, ENSG00000231770, ENSG00000231793, ENSG00000231802, ENSG00000231808,
ENSG00000231822, ENSG00000231840, ENSG00000231856, ENSG00000231881, ENSG00000231909, ENSG00000231920, ENSG00000231937, ENSG00000231961, ENSG00000231976, ENSG00000231991, ENSG00000232022, ENSG00000232044, ENSG00000232046, ENSG00000232057, ENSG00000232059, ENSG00000232065, ENSG00000232073, ENSG00000232098, ENSG00000232104, ENSG00000232117, ENSG00000232118, ENSG00000232185, ENSG00000232187, ENSG00000232202, ENSG00000232208,
ENSG00000232212, ENSG00000232238, ENSG00000232265, ENSG00000232298, ENSG00000232334, ENSG00000232342, ENSG00000232352, ENSG00000232409, ENSG00000232412, ENSG00000232437, ENSG00000232445, ENSG00000232455, ENSG00000232457, ENSG00000232480, ENSG00000232487, ENSG00000232493, ENSG00000232504, ENSG00000232508, ENSG00000232546, ENSG00000232595, ENSG00000232605, ENSG00000232606, ENSG00000232630, ENSG00000232675, ENSG00000232736,
ENSG00000232743, ENSG00000232750, ENSG00000232793, ENSG00000232849, ENSG00000232874, ENSG00000232887, ENSG00000232903, ENSG00000232909, ENSG00000232912, ENSG00000232983, ENSG00000233008, ENSG00000233021, ENSG00000233028, ENSG00000233037, ENSG00000233038, ENSG00000233040, ENSG00000233044, ENSG00000233058, ENSG00000233098, ENSG00000233108, ENSG00000233155, ENSG00000233170, ENSG00000233189, ENSG00000233203, ENSG00000233225,
ENSG00000233235, ENSG00000233243, ENSG00000233246, ENSG00000233255, ENSG00000233270, ENSG00000233352, ENSG00000233396, ENSG00000233405, ENSG00000233410, ENSG00000233437, ENSG00000233438, ENSG00000233487, ENSG00000233492, ENSG00000233509, ENSG00000233511, ENSG00000233516, ENSG00000233526, ENSG00000233529, ENSG00000233547, ENSG00000233557, ENSG00000233578, ENSG00000233588, ENSG00000233613, ENSG00000233626, ENSG00000233632,
ENSG00000233639, ENSG00000233664, ENSG00000233672, ENSG00000233695, ENSG00000233720, ENSG00000233723, ENSG00000233730, ENSG00000233766, ENSG00000233780, ENSG00000233797, ENSG00000233806, ENSG00000233825, ENSG00000233827, ENSG00000233830, ENSG00000233836, ENSG00000233846, ENSG00000233854, ENSG00000233858, ENSG00000233860, ENSG00000233868, ENSG00000233871, ENSG00000233885, ENSG00000233928, ENSG00000233937, ENSG00000233974,
ENSG00000233975, ENSG00000234001, ENSG00000234026, ENSG00000234036, ENSG00000234041, ENSG00000234062, ENSG00000234076, ENSG00000234142, ENSG00000234169, ENSG00000234174, ENSG00000234177, ENSG00000234189, ENSG00000234193, ENSG00000234233, ENSG00000234261, ENSG00000234279, ENSG00000234311, ENSG00000234336, ENSG00000234350, ENSG00000234494, ENSG00000234509, ENSG00000234515, ENSG00000234518, ENSG00000234535, ENSG00000234551,
ENSG00000234556, ENSG00000234614, ENSG00000234620, ENSG00000234663, ENSG00000234678, ENSG00000234680, ENSG00000234688, ENSG00000234689, ENSG00000234690, ENSG00000234695, ENSG00000234705, ENSG00000234721, ENSG00000234761, ENSG00000234773, ENSG00000234775, ENSG00000234784, ENSG00000234800, ENSG00000234816, ENSG00000234821, ENSG00000234832, ENSG00000234863, ENSG00000234872, ENSG00000234896, ENSG00000234928, ENSG00000234931,
ENSG00000234967, ENSG00000235010, ENSG00000235013, ENSG00000235020, ENSG00000235021, ENSG00000235035, ENSG00000235042, ENSG00000235044, ENSG00000235050, ENSG00000235051, ENSG00000235058, ENSG00000235084, ENSG00000235088, ENSG00000235108, ENSG00000235121, ENSG00000235129, ENSG00000235151, ENSG00000235159, ENSG00000235166, ENSG00000235200, ENSG00000235214, ENSG00000235237, ENSG00000235280, ENSG00000235282, ENSG00000235303,
ENSG00000235308, ENSG00000235312, ENSG00000235316, ENSG00000235333, ENSG00000235338, ENSG00000235354, ENSG00000235361, ENSG00000235366, ENSG00000235371, ENSG00000235415, ENSG00000235438, ENSG00000235454, ENSG00000235494, ENSG00000235497, ENSG00000235501, ENSG00000235513, ENSG00000235549, ENSG00000235594, ENSG00000235645, ENSG00000235663, ENSG00000235674, ENSG00000235685, ENSG00000235790, ENSG00000235797, ENSG00000235804,
ENSG00000235816, ENSG00000235819, ENSG00000235829, ENSG00000235871, ENSG00000235888, ENSG00000235910, ENSG00000235911, ENSG00000235924, ENSG00000235944, ENSG00000235945, ENSG00000235988, ENSG00000235993, ENSG00000236008, ENSG00000236012, ENSG00000236017, ENSG00000236021, ENSG00000236035, ENSG00000236053, ENSG00000236054, ENSG00000236107, ENSG00000236141, ENSG00000236153, ENSG00000236168, ENSG00000236172, ENSG00000236200,
ENSG00000236217, ENSG00000236255, ENSG00000236269, ENSG00000236278, ENSG00000236307, ENSG00000236318, ENSG00000236323, ENSG00000236325, ENSG00000236333, ENSG00000236347, ENSG00000236352, ENSG00000236380, ENSG00000236382, ENSG00000236420, ENSG00000236442, ENSG00000236493, ENSG00000236500, ENSG00000236504, ENSG00000236514, ENSG00000236519, ENSG00000236527, ENSG00000236540, ENSG00000236542, ENSG00000236555, ENSG00000236591,
ENSG00000236617, ENSG00000236643, ENSG00000236658, ENSG00000236677, ENSG00000236703, ENSG00000236710, ENSG00000236714, ENSG00000236751, ENSG00000236773, ENSG00000236792, ENSG00000236807, ENSG00000236816, ENSG00000236869, ENSG00000236894, ENSG00000237001, ENSG00000237004, ENSG00000237021, ENSG00000237025, ENSG00000237027, ENSG00000237054, ENSG00000237092, ENSG00000237118, ENSG00000237121, ENSG00000237126, ENSG00000237137,
ENSG00000237138, ENSG00000237166, ENSG00000237170, ENSG00000237193, ENSG00000237234, ENSG00000237265, ENSG00000237276, ENSG00000237298, ENSG00000237301, ENSG00000237331, ENSG00000237352, ENSG00000237380, ENSG00000237389, ENSG00000237436, ENSG00000237453, ENSG00000237493, ENSG00000237494, ENSG00000237499, ENSG00000237517, ENSG00000237525, ENSG00000237553, ENSG00000237601, ENSG00000237606, ENSG00000237637, ENSG00000237643,
ENSG00000237646, ENSG00000237655, ENSG00000237668, ENSG00000237719, ENSG00000237753, ENSG00000237775, ENSG00000237784, ENSG00000237786, ENSG00000237797, ENSG00000237799, ENSG00000237854, ENSG00000237864, ENSG00000237879, ENSG00000237888, ENSG00000237920, ENSG00000237940, ENSG00000237945, ENSG00000237947, ENSG00000237951, ENSG00000237980, ENSG00000238018, ENSG00000238021, ENSG00000238042, ENSG00000238045, ENSG00000238058,
ENSG00000238063, ENSG00000238085, ENSG00000238123, ENSG00000238132, ENSG00000238138, ENSG00000238141, ENSG00000238150, ENSG00000238164, ENSG00000238166, ENSG00000238221, ENSG00000238242, ENSG00000238246, ENSG00000238250, ENSG00000238266, ENSG00000238279, ENSG00000238286, ENSG00000238287, ENSG00000238290, ENSG00000238344, ENSG00000238837, ENSG00000239332, ENSG00000239405, ENSG00000239408, ENSG00000239443, ENSG00000239445,
ENSG00000239455, ENSG00000239500, ENSG00000239523, ENSG00000239524, ENSG00000239527, ENSG00000239539, ENSG00000239569, ENSG00000239614, ENSG00000239804, ENSG00000239809, ENSG00000239828, ENSG00000239873, ENSG00000239899, ENSG00000239911, ENSG00000239941, ENSG00000239944, ENSG00000239969, ENSG00000239985, ENSG00000240006, ENSG00000240050, ENSG00000240063, ENSG00000240108, ENSG00000240132, ENSG00000240216, ENSG00000240328,
ENSG00000240338, ENSG00000240429, ENSG00000240471, ENSG00000240524, ENSG00000240634, ENSG00000240751, ENSG00000240777, ENSG00000240790, ENSG00000240800, ENSG00000240875, ENSG00000240914, ENSG00000241022, ENSG00000241035, ENSG00000241043, ENSG00000241101, ENSG00000241143, ENSG00000241146, ENSG00000241211, ENSG00000241305, ENSG00000241456, ENSG00000241539, ENSG00000241572, ENSG00000241621, ENSG00000241622, ENSG00000241627,
ENSG00000241651, ENSG00000241661, ENSG00000241754, ENSG00000241907, ENSG00000241975, ENSG00000241990, ENSG00000241991, ENSG00000242073, ENSG00000242136, ENSG00000242147, ENSG00000242150, ENSG00000242152, ENSG00000242154, ENSG00000242198, ENSG00000242242, ENSG00000242262, ENSG00000242337, ENSG00000242358, ENSG00000242387, ENSG00000242440, ENSG00000242507, ENSG00000242552, ENSG00000242588, ENSG00000242602, ENSG00000242686,
ENSG00000242687, ENSG00000242736, ENSG00000242737, ENSG00000242759, ENSG00000242770, ENSG00000242797, ENSG00000242849, ENSG00000242953, ENSG00000243024, ENSG00000243243, ENSG00000243276, ENSG00000243280, ENSG00000243295, ENSG00000243300, ENSG00000243347, ENSG00000243402, ENSG00000243479, ENSG00000243491, ENSG00000243501, ENSG00000243583, ENSG00000243621, ENSG00000243675, ENSG00000243766, ENSG00000243810, ENSG00000243822,
ENSG00000243828, ENSG00000243832, ENSG00000243981, ENSG00000243993, ENSG00000244036, ENSG00000244062, ENSG00000244065, ENSG00000244153, ENSG00000244158, ENSG00000244167, ENSG00000244171, ENSG00000244198, ENSG00000244239, ENSG00000244255, ENSG00000244300, ENSG00000244301, ENSG00000244310, ENSG00000244479, ENSG00000244490, ENSG00000244513, ENSG00000244541, ENSG00000244556, ENSG00000244560, ENSG00000244561, ENSG00000244573,
ENSG00000244604, ENSG00000244619, ENSG00000244627, ENSG00000244649, ENSG00000244668, ENSG00000244879, ENSG00000245059, ENSG00000245281, ENSG00000245322, ENSG00000245330, ENSG00000245385, ENSG00000245468, ENSG00000245526, ENSG00000245552, ENSG00000245694, ENSG00000245750, ENSG00000245768, ENSG00000245904, ENSG00000245910, ENSG00000245958, ENSG00000245970, ENSG00000246095, ENSG00000246250, ENSG00000246263, ENSG00000246283,
ENSG00000246316, ENSG00000246323, ENSG00000246334, ENSG00000246560, ENSG00000246575, ENSG00000246596, ENSG00000246627, ENSG00000246877, ENSG00000246889, ENSG00000246898, ENSG00000246982, ENSG00000247199, ENSG00000247317, ENSG00000247324, ENSG00000247381, ENSG00000247570, ENSG00000247699, ENSG00000247735, ENSG00000247844, ENSG00000248015, ENSG00000248050, ENSG00000248092, ENSG00000248101, ENSG00000248121, ENSG00000248127,
ENSG00000248138, ENSG00000248161, ENSG00000248173, ENSG00000248222, ENSG00000248227, ENSG00000248235, ENSG00000248245, ENSG00000248275, ENSG00000248278, ENSG00000248334, ENSG00000248350, ENSG00000248409, ENSG00000248458, ENSG00000248461, ENSG00000248503, ENSG00000248517, ENSG00000248537, ENSG00000248577, ENSG00000248587, ENSG00000248591, ENSG00000248668, ENSG00000248682, ENSG00000248693, ENSG00000248727, ENSG00000248740,
ENSG00000248785, ENSG00000248807, ENSG00000248821, ENSG00000248840, ENSG00000248846, ENSG00000248873, ENSG00000248903, ENSG00000248916, ENSG00000248925, ENSG00000248926, ENSG00000248993, ENSG00000249019, ENSG00000249069, ENSG00000249084, ENSG00000249085, ENSG00000249096, ENSG00000249112, ENSG00000249116, ENSG00000249127, ENSG00000249140, ENSG00000249141, ENSG00000249176, ENSG00000249216, ENSG00000249240, ENSG00000249249,
ENSG00000249262, ENSG00000249266, ENSG00000249332, ENSG00000249345, ENSG00000249359, ENSG00000249360, ENSG00000249372, ENSG00000249378, ENSG00000249407, ENSG00000249421, ENSG00000249467, ENSG00000249494, ENSG00000249514, ENSG00000249540, ENSG00000249562, ENSG00000249572, ENSG00000249593, ENSG00000249599, ENSG00000249650, ENSG00000249673, ENSG00000249679, ENSG00000249692, ENSG00000249738, ENSG00000249740, ENSG00000249745,
ENSG00000249746, ENSG00000249755, ENSG00000249763, ENSG00000249773, ENSG00000249776, ENSG00000249819, ENSG00000249846, ENSG00000249849, ENSG00000249881, ENSG00000249898, ENSG00000249916, ENSG00000249942, ENSG00000249956, ENSG00000249967, ENSG00000249996, ENSG00000250027, ENSG00000250039, ENSG00000250049, ENSG00000250061, ENSG00000250068, ENSG00000250159, ENSG00000250169, ENSG00000250195, ENSG00000250222, ENSG00000250231,
ENSG00000250244, ENSG00000250264, ENSG00000250271, ENSG00000250282, ENSG00000250299, ENSG00000250313, ENSG00000250316, ENSG00000250330, ENSG00000250343, ENSG00000250344, ENSG00000250349, ENSG00000250357, ENSG00000250362, ENSG00000250398, ENSG00000250400, ENSG00000250403, ENSG00000250409, ENSG00000250472, ENSG00000250496, ENSG00000250508, ENSG00000250517, ENSG00000250519, ENSG00000250522, ENSG00000250562, ENSG00000250600,
ENSG00000250603, ENSG00000250622, ENSG00000250629, ENSG00000250634, ENSG00000250644, ENSG00000250654, ENSG00000250666, ENSG00000250678, ENSG00000250684, ENSG00000250692, ENSG00000250698, ENSG00000250705, ENSG00000250715, ENSG00000250725, ENSG00000250770, ENSG00000250771, ENSG00000250778, ENSG00000250816, ENSG00000250825, ENSG00000250850, ENSG00000250853, ENSG00000250900, ENSG00000250910, ENSG00000250913, ENSG00000250914,
ENSG00000250921, ENSG00000250938, ENSG00000250980, ENSG00000250999, ENSG00000251003, ENSG00000251011, ENSG00000251015, ENSG00000251079, ENSG00000251111, ENSG00000251112, ENSG00000251131, ENSG00000251148, ENSG00000251151, ENSG00000251159, ENSG00000251161, ENSG00000251164, ENSG00000251184, ENSG00000251209, ENSG00000251250, ENSG00000251284, ENSG00000251298, ENSG00000251301, ENSG00000251309, ENSG00000251322, ENSG00000251325,
ENSG00000251357, ENSG00000251363, ENSG00000251374, ENSG00000251378, ENSG00000251396, ENSG00000251405, ENSG00000251424, ENSG00000251435, ENSG00000251445, ENSG00000251450, ENSG00000251461, ENSG00000251508, ENSG00000251516, ENSG00000251526, ENSG00000251535, ENSG00000251537, ENSG00000251550, ENSG00000251569, ENSG00000251583, ENSG00000251604, ENSG00000251608, ENSG00000251638, ENSG00000251639, ENSG00000251670, ENSG00000251680,
ENSG00000251685, ENSG00000251744, ENSG00000251822, ENSG00000252139, ENSG00000252192, ENSG00000252200, ENSG00000252204, ENSG00000252211, ENSG00000252409, ENSG00000252473, ENSG00000252787, ENSG00000252989, ENSG00000253047, ENSG00000253111, ENSG00000253125, ENSG00000253133, ENSG00000253172, ENSG00000253181, ENSG00000253196, ENSG00000253217, ENSG00000253227, ENSG00000253234, ENSG00000253244, ENSG00000253257, ENSG00000253266,
ENSG00000253320, ENSG00000253330, ENSG00000253379, ENSG00000253390, ENSG00000253395, ENSG00000253410, ENSG00000253428, ENSG00000253434, ENSG00000253445, ENSG00000253455, ENSG00000253468, ENSG00000253477, ENSG00000253512, ENSG00000253535, ENSG00000253536, ENSG00000253543, ENSG00000253549, ENSG00000253552, ENSG00000253553, ENSG00000253563, ENSG00000253567, ENSG00000253582, ENSG00000253603, ENSG00000253618, ENSG00000253633,
ENSG00000253650, ENSG00000253653, ENSG00000253666, ENSG00000253669, ENSG00000253677, ENSG00000253688, ENSG00000253695, ENSG00000253701, ENSG00000253720, ENSG00000253723, ENSG00000253799, ENSG00000253819, ENSG00000253822, ENSG00000253823, ENSG00000253852, ENSG00000253865, ENSG00000253882, ENSG00000253884, ENSG00000253893, ENSG00000253894, ENSG00000253917, ENSG00000253919, ENSG00000253930, ENSG00000253954, ENSG00000253959,
ENSG00000253964, ENSG00000253966, ENSG00000253981, ENSG00000253991, ENSG00000254010, ENSG00000254014, ENSG00000254027, ENSG00000254042, ENSG00000254065, ENSG00000254100, ENSG00000254119, ENSG00000254131, ENSG00000254140, ENSG00000254163, ENSG00000254170, ENSG00000254190, ENSG00000254197, ENSG00000254199, ENSG00000254223, ENSG00000254233, ENSG00000254262, ENSG00000254265, ENSG00000254271, ENSG00000254275, ENSG00000254286,
ENSG00000254305, ENSG00000254308, ENSG00000254328, ENSG00000254333, ENSG00000254344, ENSG00000254363, ENSG00000254367, ENSG00000254427, ENSG00000254433, ENSG00000254450, ENSG00000254456, ENSG00000254481, ENSG00000254483, ENSG00000254487, ENSG00000254497, ENSG00000254518, ENSG00000254552, ENSG00000254553, ENSG00000254554, ENSG00000254583, ENSG00000254601, ENSG00000254610, ENSG00000254635, ENSG00000254638, ENSG00000254644,
ENSG00000254670, ENSG00000254678, ENSG00000254687, ENSG00000254692, ENSG00000254699, ENSG00000254706, ENSG00000254727, ENSG00000254728, ENSG00000254732, ENSG00000254733, ENSG00000254762, ENSG00000254765, ENSG00000254779, ENSG00000254780, ENSG00000254786, ENSG00000254791, ENSG00000254842, ENSG00000254854, ENSG00000254860, ENSG00000254892, ENSG00000254893, ENSG00000254906, ENSG00000254917, ENSG00000254929, ENSG00000254953,
ENSG00000254966, ENSG00000254973, ENSG00000254979, ENSG00000255007, ENSG00000255010, ENSG00000255045, ENSG00000255050, ENSG00000255054, ENSG00000255073, ENSG00000255093, ENSG00000255104, ENSG00000255121, ENSG00000255125, ENSG00000255136, ENSG00000255138, ENSG00000255139, ENSG00000255144, ENSG00000255145, ENSG00000255146, ENSG00000255159, ENSG00000255166, ENSG00000255169, ENSG00000255182, ENSG00000255193, ENSG00000255198,
ENSG00000255207, ENSG00000255234, ENSG00000255236, ENSG00000255254, ENSG00000255257, ENSG00000255267, ENSG00000255270, ENSG00000255292, ENSG00000255330, ENSG00000255339, ENSG00000255369, ENSG00000255390, ENSG00000255397, ENSG00000255400, ENSG00000255401, ENSG00000255427, ENSG00000255432, ENSG00000255439, ENSG00000255441, ENSG00000255493, ENSG00000255507, ENSG00000255508, ENSG00000255513, ENSG00000255517, ENSG00000255533,
ENSG00000255539, ENSG00000255563, ENSG00000255568, ENSG00000255575, ENSG00000255581, ENSG00000255585, ENSG00000255606, ENSG00000255641, ENSG00000255642, ENSG00000255663, ENSG00000255730, ENSG00000255760, ENSG00000255790, ENSG00000255819, ENSG00000255823, ENSG00000255835, ENSG00000255864, ENSG00000255872, ENSG00000255899, ENSG00000255921, ENSG00000255949, ENSG00000255966, ENSG00000255968, ENSG00000255992, ENSG00000256007,
ENSG00000256028, ENSG00000256030, ENSG00000256035, ENSG00000256044, ENSG00000256073, ENSG00000256077, ENSG00000256083, ENSG00000256098, ENSG00000256100, ENSG00000256128, ENSG00000256151, ENSG00000256159, ENSG00000256164, ENSG00000256196, ENSG00000256206, ENSG00000256237, ENSG00000256248, ENSG00000256276, ENSG00000256292, ENSG00000256372, ENSG00000256377, ENSG00000256407, ENSG00000256448, ENSG00000256499, ENSG00000256500,
ENSG00000256514, ENSG00000256566, ENSG00000256591, ENSG00000256594, ENSG00000256615, ENSG00000256627, ENSG00000256632, ENSG00000256646, ENSG00000256667, ENSG00000256721, ENSG00000256725, ENSG00000256742, ENSG00000256769, ENSG00000256804, ENSG00000256817, ENSG00000256825, ENSG00000256826, ENSG00000256861, ENSG00000256925, ENSG00000256943, ENSG00000256948, ENSG00000256950, ENSG00000256966, ENSG00000256969, ENSG00000256982,
ENSG00000256984, ENSG00000257052, ENSG00000257097, ENSG00000257114, ENSG00000257129, ENSG00000257135, ENSG00000257137, ENSG00000257155, ENSG00000257169, ENSG00000257191, ENSG00000257199, ENSG00000257221, ENSG00000257246, ENSG00000257252, ENSG00000257303, ENSG00000257319, ENSG00000257327, ENSG00000257341, ENSG00000257355, ENSG00000257364, ENSG00000257379, ENSG00000257384, ENSG00000257390, ENSG00000257433, ENSG00000257488,
ENSG00000257489, ENSG00000257497, ENSG00000257512, ENSG00000257531, ENSG00000257545, ENSG00000257582, ENSG00000257599, ENSG00000257622, ENSG00000257624, ENSG00000257666, ENSG00000257718, ENSG00000257767, ENSG00000257800, ENSG00000257808, ENSG00000257818, ENSG00000257823, ENSG00000257830, ENSG00000257835, ENSG00000257839, ENSG00000257848, ENSG00000257875, ENSG00000257878, ENSG00000257894, ENSG00000257896, ENSG00000257912,
ENSG00000257921, ENSG00000257935, ENSG00000257953, ENSG00000257954, ENSG00000257985, ENSG00000257989, ENSG00000258011, ENSG00000258017, ENSG00000258018, ENSG00000258038, ENSG00000258044, ENSG00000258048, ENSG00000258074, ENSG00000258082, ENSG00000258086, ENSG00000258101, ENSG00000258114, ENSG00000258120, ENSG00000258128, ENSG00000258168, ENSG00000258179, ENSG00000258186, ENSG00000258230, ENSG00000258253, ENSG00000258256,
ENSG00000258271, ENSG00000258278, ENSG00000258284, ENSG00000258285, ENSG00000258290, ENSG00000258311, ENSG00000258325, ENSG00000258358, ENSG00000258384, ENSG00000258399, ENSG00000258404, ENSG00000258425, ENSG00000258446, ENSG00000258457, ENSG00000258465, ENSG00000258469, ENSG00000258474, ENSG00000258503, ENSG00000258504, ENSG00000258519, ENSG00000258527, ENSG00000258529, ENSG00000258535, ENSG00000258539, ENSG00000258568,
ENSG00000258569, ENSG00000258591, ENSG00000258595, ENSG00000258605, ENSG00000258611, ENSG00000258620, ENSG00000258623, ENSG00000258633, ENSG00000258648, ENSG00000258650, ENSG00000258653, ENSG00000258655, ENSG00000258657, ENSG00000258658, ENSG00000258665, ENSG00000258666, ENSG00000258668, ENSG00000258671, ENSG00000258674, ENSG00000258677, ENSG00000258691, ENSG00000258704, ENSG00000258718, ENSG00000258728, ENSG00000258734,
ENSG00000258741, ENSG00000258743, ENSG00000258748, ENSG00000258752, ENSG00000258754, ENSG00000258777, ENSG00000258785, ENSG00000258788, ENSG00000258790, ENSG00000258813, ENSG00000258829, ENSG00000258851, ENSG00000258856, ENSG00000258881, ENSG00000258887, ENSG00000258894, ENSG00000258895, ENSG00000258924, ENSG00000258941, ENSG00000258957, ENSG00000258968, ENSG00000258982, ENSG00000258993, ENSG00000258999, ENSG00000259003,
ENSG00000259010, ENSG00000259021, ENSG00000259022, ENSG00000259023, ENSG00000259053, ENSG00000259054, ENSG00000259059, ENSG00000259060, ENSG00000259066, ENSG00000259080, ENSG00000259084, ENSG00000259088, ENSG00000259098, ENSG00000259115, ENSG00000259122, ENSG00000259130, ENSG00000259132, ENSG00000259155, ENSG00000259164, ENSG00000259167, ENSG00000259171, ENSG00000259201, ENSG00000259205, ENSG00000259215, ENSG00000259235,
ENSG00000259236, ENSG00000259238, ENSG00000259241, ENSG00000259242, ENSG00000259244, ENSG00000259246, ENSG00000259251, ENSG00000259269, ENSG00000259270, ENSG00000259275, ENSG00000259287, ENSG00000259288, ENSG00000259308, ENSG00000259315, ENSG00000259316, ENSG00000259319, ENSG00000259322, ENSG00000259338, ENSG00000259342, ENSG00000259346, ENSG00000259347, ENSG00000259348, ENSG00000259349, ENSG00000259350, ENSG00000259353,
ENSG00000259354, ENSG00000259357, ENSG00000259363, ENSG00000259370, ENSG00000259374, ENSG00000259375, ENSG00000259404, ENSG00000259409, ENSG00000259413, ENSG00000259416, ENSG00000259424, ENSG00000259425, ENSG00000259441, ENSG00000259459, ENSG00000259464, ENSG00000259467, ENSG00000259474, ENSG00000259475, ENSG00000259477, ENSG00000259498, ENSG00000259522, ENSG00000259532, ENSG00000259556, ENSG00000259562, ENSG00000259564,
ENSG00000259570, ENSG00000259577, ENSG00000259579, ENSG00000259580, ENSG00000259595, ENSG00000259602, ENSG00000259609, ENSG00000259630, ENSG00000259641, ENSG00000259669, ENSG00000259675, ENSG00000259685, ENSG00000259687, ENSG00000259691, ENSG00000259692, ENSG00000259699, ENSG00000259700, ENSG00000259702, ENSG00000259709, ENSG00000259712, ENSG00000259717, ENSG00000259720, ENSG00000259738, ENSG00000259742, ENSG00000259747,
ENSG00000259750, ENSG00000259753, ENSG00000259763, ENSG00000259784, ENSG00000259786, ENSG00000259788, ENSG00000259826, ENSG00000259827, ENSG00000259843, ENSG00000259863, ENSG00000259867, ENSG00000259869, ENSG00000259899, ENSG00000259900, ENSG00000259905, ENSG00000259910, ENSG00000259943, ENSG00000259953, ENSG00000259983, ENSG00000259984, ENSG00000259987, ENSG00000260000, ENSG00000260007, ENSG00000260018, ENSG00000260031,
ENSG00000260057, ENSG00000260081, ENSG00000260082, ENSG00000260093, ENSG00000260101, ENSG00000260103, ENSG00000260123, ENSG00000260148, ENSG00000260156, ENSG00000260165, ENSG00000260170, ENSG00000260173, ENSG00000260174, ENSG00000260209, ENSG00000260213, ENSG00000260219, ENSG00000260233, ENSG00000260239, ENSG00000260249, ENSG00000260274, ENSG00000260281, ENSG00000260282, ENSG00000260285, ENSG00000260338, ENSG00000260342,
ENSG00000260350, ENSG00000260352, ENSG00000260403, ENSG00000260404, ENSG00000260411, ENSG00000260420, ENSG00000260430, ENSG00000260443, ENSG00000260475, ENSG00000260479, ENSG00000260493, ENSG00000260498, ENSG00000260519, ENSG00000260526, ENSG00000260537, ENSG00000260549, ENSG00000260565, ENSG00000260571, ENSG00000260572, ENSG00000260608, ENSG00000260624, ENSG00000260641, ENSG00000260657, ENSG00000260669, ENSG00000260678,
ENSG00000260682, ENSG00000260688, ENSG00000260702, ENSG00000260706, ENSG00000260714, ENSG00000260729, ENSG00000260735, ENSG00000260742, ENSG00000260774, ENSG00000260776, ENSG00000260778, ENSG00000260797, ENSG00000260803, ENSG00000260806, ENSG00000260818, ENSG00000260828, ENSG00000260870, ENSG00000260874, ENSG00000260887, ENSG00000260892, ENSG00000260899, ENSG00000260908, ENSG00000260910, ENSG00000260914, ENSG00000260924,
ENSG00000260927, ENSG00000260944, ENSG00000260976, ENSG00000260992, ENSG00000261002, ENSG00000261029, ENSG00000261054, ENSG00000261067, ENSG00000261071, ENSG00000261080, ENSG00000261092, ENSG00000261094, ENSG00000261130, ENSG00000261147, ENSG00000261190, ENSG00000261197, ENSG00000261202, ENSG00000261215, ENSG00000261220, ENSG00000261226, ENSG00000261227, ENSG00000261232, ENSG00000261235, ENSG00000261239, ENSG00000261242
